Gene list: GOBP_ESTROGEN_METABOLIC_PROCESS
Species: Mus musculus
Database: MSigDB 2026.2.Mm, GO biological process
Description: estrogen metabolic process
Exact source: GO:0008210

Members (49):
- Ugt1a2 (UDP glucuronosyltransferase 1 family, polypeptide A2)
- Akr1c6 (aldo-keto reductase family 1, member C6)
- Comt (catechol-O-methyltransferase)
- Sult1a1 (sulfotransferase family 1A, phenol-preferring, member 1)
- Tiparp (TCDD-inducible poly(ADP-ribose) polymerase)
- Ugt1a7c (UDP glucuronosyltransferase 1 family, polypeptide A7C)
- Cyp1a1 (cytochrome P450, family 1, subfamily a, polypeptide 1)
- Cyp2c67 (cytochrome P450, family 2, subfamily c, polypeptide 67)
- Hsd17b2 (hydroxysteroid (17-beta) dehydrogenase 2)
- Hsd17b12 (hydroxysteroid (17-beta) dehydrogenase 12)
- Ugt1a6b (UDP glucuronosyltransferase 1 family, polypeptide A6B)
- Hsd17b6 (hydroxysteroid (17-beta) dehydrogenase 6)
- Cyp2c40 (cytochrome P450, family 2, subfamily c, polypeptide 40)
- Cyp2c68 (cytochrome P450, family 2, subfamily c, polypeptide 68)
- Sult1e1 (sulfotransferase family 1E, member 1)
- Schip1 (schwannomin interacting protein 1)
- Hsd17b7 (hydroxysteroid (17-beta) dehydrogenase 7)
- Ugt2b34 (UDP glucuronosyltransferase 2 family, polypeptide B34)
- Cyp1a2 (cytochrome P450, family 1, subfamily a, polypeptide 2)
- Ugt1a1 (UDP glucuronosyltransferase 1 family, polypeptide A1)
- Hsd17b8 (hydroxysteroid 17-beta dehydrogenase 8)
- Hsd17b1 (hydroxysteroid (17-beta) dehydrogenase 1)
- Bmpr1b (bone morphogenetic protein receptor, type 1B)
- Ugt1a6a (UDP glucuronosyltransferase 1 family, polypeptide A6A)
- Cyp2c66 (cytochrome P450, family 2, subfamily c, polypeptide 66)
- Cyp2c69 (cytochrome P450, family 2, subfamily c, polypeptide 69)
- Dhrs11 (dehydrogenase/reductase 11)
- Cyp19a1 (cytochrome P450, family 19, subfamily a, polypeptide 1)
- Gm2044 (predicted gene 2044)
- Ugt2b1 (UDP glucuronosyltransferase 2 family, polypeptide B1)
- Gulp1 (GULP, engulfment adaptor PTB domain containing 1)
- Cyp3a44 (cytochrome P450, family 3, subfamily a, polypeptide 44)
- Cyp3a41a (cytochrome P450, family 3, subfamily a, polypeptide 41A)
- Hsd17b10 (hydroxysteroid (17-beta) dehydrogenase 10)
- Cyp1b1 (cytochrome P450, family 1, subfamily b, polypeptide 1)
- Ugt2b5 (UDP glucuronosyltransferase 2 family, polypeptide B5)
- Cyp2c65 (cytochrome P450, family 2, subfamily c, polypeptide 65)
- Ugt1a8 (UDP glucuronosyltransferase 1 family, polypeptide A8)
- Sgpl1 (sphingosine phosphate lyase 1)
- Hsd17b4 (hydroxysteroid (17-beta) dehydrogenase 4)
- Cyp3a16 (cytochrome P450, family 3, subfamily a, polypeptide 16)
- Chst10 (carbohydrate sulfotransferase 10)
- Rdh8 (retinol dehydrogenase 8)
- Cyp3a11 (cytochrome P450, family 3, subfamily a, polypeptide 11)
- Ugt1a9 (UDP glucuronosyltransferase 1 family, polypeptide A9)
- Cyp2c54 (cytochrome P450, family 2, subfamily c, polypeptide 54)
- Star (steroidogenic acute regulatory protein)
- Pdgfra (platelet derived growth factor receptor, alpha polypeptide)
- Plekha1 (pleckstrin homology domain containing A1)
